# Regulation of Toll-Like Receptor Signaling Pathway (GO:0034121)

Organism: Homo sapiens
Source: Enrichr library GO Biological Process 2026
Set type: genes annotated to a Gene Ontology biological process
Resource: http://www.geneontology.org/

Genes (26):
S100A8, GPS2, GPR108, GDI1, NFKBIL1, OTUD4, BIRC3, APP, BIRC2, IRAK3, S100A9, SMPDL3B, GFI1, TYRO3, IKBKB, LRRC14, CACTIN, RNF115, YWHAE, LGR4, LRCH4, IRF1, HSP90B1, IRF7, NLRP2B,
CD36
